Il1rl1
Mus musculus, miEAA, miRTarBase mature

microRNAs (15):
mmu-miR-10a-5p, mmu-miR-10b-5p, mmu-miR-1195, mmu-miR-1199-5p, mmu-miR-290a-5p, mmu-miR-292a-5p, mmu-miR-3087-3p, mmu-miR-3089-5p, mmu-miR-3110-5p, mmu-miR-339-5p, mmu-miR-3471, mmu-miR-5125, mmu-miR-5135, mmu-miR-706, mmu-miR-804
